Organism: Rattus norvegicus
Source: miEAA, GO Annotations indirect mature

microRNAs (1):
rno-miR-34a-3p

microRNA set: response to formaldehyde (GO:1904404)
